# PD226508

Organism: Homo sapiens
Source: Probes & Drugs

Targets (10):
- KMT2A (lysine methyltransferase 2A): biochemical pActivity 4.5
- GAA (alpha glucosidase): biochemical pActivity 4.6
- UBA2 (ubiquitin like modifier activating enzyme 2): biochemical pActivity 5.22
- CASP1 (caspase 1): biochemical pActivity 4.5
- PKM (pyruvate kinase M1/2): biochemical pActivity 4.6
- FBXO3 (F-box protein 3): biochemical pActivity 5.9
- SAE1 (SUMO1 activating enzyme subunit 1): biochemical pActivity 5.22
- CASP7 (caspase 7): biochemical pActivity 4.5
- GALK1 (galactokinase 1): biochemical pActivity 4.97
- BLM (BLM RecQ like helicase): biochemical pActivity 4.6
